Organism: Arabidopsis thaliana
Source: Gene Ontology annotations
Aspect: molecular function
Evidence codes: IDA direct assay; TAS traceable author statement

Genes annotated directly (5):
- AT4G21060 (Galactosyltransferase family protein): enables, IDA PMID:23430255
- DGD2 (digalactosyl diacylglycerol deficient 2): enables, TAS PMID:15590685
- DGD1 (UDP-Glycosyltransferase superfamily protein): enables, TAS PMID:15590685
- MGD2 (monogalactosyldiacylglycerol synthase 2): enables, TAS PMID:15590685
- MGD1 (monogalactosyl diacylglycerol synthase 1): enables, TAS PMID:15590685

Further genes annotated to more specific terms (11):
- GolS7 (galactinol synthase 7)
- GALS1 (glycosyltransferase family protein (DUF23))
- GolS3 (galactinol synthase 3)
- GolS2 (galactinol synthase 2)
- GALT1 (galactosyltransferase1)
- GolS6 (galactinol synthase 6)
- GolS1 (galactinol synthase 1)
- MGDC (monogalactosyldiacylglycerol synthase type C)
- GolS10 (Nucleotide-diphospho-sugar transferases superfamily protein)
- GolS5 (galactinol synthase 5)
- GolS4 (galactinol synthase 4)

GO term: UDP-galactosyltransferase activity
Catalysis of the transfer of a galactose group from UDP-galactose to an acceptor molecule.
Identifier: GO:0035250
Parent terms: is a UDP-glycosyltransferase activity; is a galactosyltransferase activity
Child terms with annotated genes: beta-N-acetylglucosaminylglycopeptide beta-1,4-galactosyltransferase activity (1); UDP-galactose:N-glycan beta-1,3-galactosyltransferase activity (1); digalactosyldiacylglycerol synthase activity (2); 1,2-diacylglycerol 3-beta-galactosyltransferase activity (3); inositol 3-alpha-galactosyltransferase activity (8)
